Transcription factor: KLF1 (KLF transcription factor 1) (part 1 of 5)
Species: Homo sapiens
Database: UniBind robust binding sites
Method: ChIP-seq peaks with a well-placed motif match, within 1000 bases of a transcription start site; from most of the collection's experiments

Genes with a site, most supported first (13781):
ENSG00000225880, LINC01128, ENSG00000230021, FAM41C, SAMD11, NOC2L, PLEKHN1, RNF223, C1orf159, LINC01342, UBE2J2, INTS11, CPTP, CCNL2, MRPL20-AS1, ATAD3B, ATAD3A, MIB2, AL691432.2, SLC35E2B, NADK, GNB1, TMEM52, FAAP20, AL590822.1,
MORN1, RER1, PEX10, PLCH2, AL139246.1, AL139246.4, PANK4, PRXL2B, MMEL1, MMEL1-AS1, TTC34, PRDM16-DT, PRDM16, ARHGEF16, MEGF6, MIR551A, TPRG1L, AL513320.1, TP73, GFOD3P, LINC01134, KCNAB2, RPL22, RNF207, ENSG00000226944,
ACOT7, AL031848.2, HES2, ESPN, KLHL21, PHF13, THAP3, CAMTA1, VAMP3, PER3, PARK7, SLC45A1, ENO1, ENO1-AS1, GPR157, H6PD, SPSB1, SLC25A33, PIK3CD-AS2, CTNNBIP1, LZIC, NMNAT1, AL357140.2, TMEM274P, KIF1B,
PGD, PEX14, CASZ1, EXOSC10, ENSG00000230337, UBIAD1, DISP3, MAD2L2, MTHFR, CLCN6, PLOD1, MFN2, AL096840.2, MIIP, DHRS3, ENSG00000288927, LRRC38, LOC107984918, KAZN, TMEM51, TMEM51-AS1, FHAD1, EFHD2, LOC124903852, CASP9,
DDI2, FBLIM1, FAM131C, AL451042.1, ENSG00000291077, FBXO42, CROCCP3, CROCC, ENSG00000286898, ATP13A2, ENSG00000288636, SDHB, PADI2, UBR4, EMC1-AS1, CAPZB, LOC124903871, CAMK2N1, CDA, PINK1, MIR6084, SH2D5, AL663074.1, HP1BP3, ECE1,
RAP1GAP, LINC00339, LINC01635, ENSG00000289694, CDC42, ENSG00000285752, ZBTB40, KDM1A, TEX46, LUZP1, ENSG00000289014, ZNF436, ZNF436-AS1, ASAP3, ELOA, LYPLA2, GALE, HMGCL, PNRC2, IFNLR1, STPG1, RCAN3, SRRM1, AL445648.1, RUNX3,
SYF2, AL031432.4, ENSG00000284657, RSRP1, AL031432.3, TMEM50A, ENSG00000259984, RHCE, MACO1, MTFR1L, AL020996.1, AUNIP, AL033528.2, STMN1, MIR3917, PAFAH2, CNKSR1, SH3BGRL3, DHDDS, HMGN2, RPS6KA1, MIR1976, ENSG00000289452, ARID1A, ENSG00000290006,
PIGV, SFN, TENT5B, SLC9A1, WDTC1, ENSG00000224311, TMEM222, MAP3K6, CD164L2, GPR3, WASF2, FGR, CHMP1AP1, FAM76A, AL020997.5, XKR8, AL512288.1, EYA3, SESN2, PHACTR4, ENSG00000229820, TRNAU1AP, YTHDF2, TMEM200B, SRSF4,
MECR, MATN1-AS1, AL137857.1, NKAIN1, FABP3, TINAGL1, ENSG00000229167, PEF1, ENSG00000235790, AC114488.3, AL354919.2, SPOCD1, PTP4A2, LOC128031832, KHDRBS1, TMEM39B, AL445248.1, TXLNA, CCDC28B, EIF3I, TMEM234, ENSG00000290045, LCK, HDAC1, MARCKSL1,
AL109945.1, BSDC1, ENSG00000254553, ZBTB8B, ZBTB8A, SYNC, NHSL3, S100PBP, YARS1, HPCA, ENSG00000278966, TRIM62, SMIM12, ZMYM6, ZMYM1, ENSG00000271741, PSMB2, CLSPN, AGO1, ADPRS, THRAP3, STK40, MIR6732, SNIP1, RSPO1,
EPHA10, MANEAL, YRDC, C1orf122, MTF1, POU3F1, MIR3659HG, RRAGC, RRAGC-DT, AKIRIN1, MACF1, PPIEL, HEYL, HPCAL4, MYCL, CAP1, PPT1, ZMPSTE24, ENSG00000259943, ZFP69B, ZFP69B-DT, ZFP69, EXO5, ENSG00000238287, CITED4,
SLFNL1-AS1, SCMH1, SCMH1-DT, AC093151.8, ENSG00000204060, HIVEP3, YBX1, ERMAP, SVBP, ENSG00000288955, SLC2A1, SLC2A1-DT, CFAP144, AL139289.3, CDC20, CDC20-DT, KDM4A, ENSG00000284989, ST3GAL3, ENSG00000236200, ARTN, B4GALT2, CCDC24, SLC6A9, LOC107984948,
RNF220, TMEM53, ARMH1, RPS8, AL592166.1, SNORD55, PLK3, PTCH2, ENSG00000226499, UROD, HECTD3, LINC01144, TOE1, MUTYH, PRDX1, NASP, ENSG00000289407, POMGNT1, LURAP1, RAD54L, FAAH, EFCAB14, STIL, FOXD2, TRABD2B,
FAF1, CDKN2C, ENSG00000290102, EPS15, OSBPL9, RAB3B, BTF3L4, PDCL3P6, CC2D1B, AL513218.2, TUT4, ZYG11A, AL445183.1, CZIB, CZIB-DT, IFT25, LRRC42, TCEANC2, TMEM59, MIR4781, TTC4, USP24, PRKAA2, MYSM1, LINC02777,
ENSG00000237352, HOOK1, C1orf87, PATJ, ENSG00000271200, USP1, DOCK7, DOCK7-DT, ATG4C, LINC00466, FOXD3, FOXD3-AS1, ALG6, PGM1, CACHD1, RAVER2, JAK1, ENSG00000288804, AK4, DNAJC6, LEPR, LEPROT, DNAI4, MIER1, ENSG00000289394,
SLC35D1, GNG12, GNG12-AS1, SRSF11, CTH, PTGER3, ENSG00000235079, ACADM, ENSG00000230863, ZZZ3, MIGA1, RNA5SP21, FUBP1, ADGRL2, TTLL7, SAMD13, SPATA1, GNG5, SSX2IP, LPAR3, MCOLN2, MCOLN3, BCL10, ENSG00000223653, DDAH1,
AC092807.3, ZNHIT6, ODF2L, SH3GLB1, CLCA4-AS1, LMO4, PKN2, PKN2-AS1, KYAT3, RBMXL1, LRRC8C, LRRC8C-DT, ENSG00000271949, LRRC8D, HFM1, CDC7, TGFBR3, GFI1, DIPK1A, ENSG00000289544, MTF2, TMED5, CCDC18, DR1, ENSG00000223745,
FNBP1L, ENSG00000224093, BCAR3, MIR760, AL049796.1, GCLM, F3, ENSG00000288736, SLC44A3-AS1, CNN3, ENSG00000235501, TLCD4, TLCD4-RWDD3, PTBP2, DPYD, SNX7, ENSG00000280040, RTCA, ENSG00000224616, CDC14A, EXTL2, AC104506.1, S1PR1, ENSG00000225938, STXBP3,
GPSM2, CLCC1, AL356488.2, SCARNA2, SARS1, GNAI3, ENSG00000290117, SLC6A17, RBM15, RBM15-AS1, LAMTOR5, LAMTOR5-AS1, KCNA2, KCNA3, CIMAP3, RAP1A, INKA2, INKA2-AS1, DDX20, LOC101928718, KCND3, LINC01750, WNT2B, ST7L, CAPZA1,
RHOC, PPM1J, ENSG00000261595, SLC16A1, ENSG00000226419, RSBN1, AL137856.1, SYT6, TRIM33, DENND2C, NRAS, VANGL1, ATP1A1, CD58, TTF2, CD101-AS1, TRIM45, TENT5C, TENT5C-DT, SPAG17, LOC105378930, PHGDH, RNVU1-4, EMBP1, AL592494.2,
RNVU1-23, RNVU1-15, NBPF15, NBPF20, NUDT17, PIAS3, ANKRD35, LIX1L-AS1, RBM8A, ENSG00000280778, ENSG00000289565, LIX1L, PRKAB2, ENSG00000180867, AC242426.2, NBPF11, RNVU1-1, RNVU1-3, PDE4DIP, ENSG00000286185, NOTCH2NLC, ENSG00000206828, LINC00869, H2AC20, H2BC21,
SF3B4, OTUD7B, APH1A, C1orf54, CIART, ENSG00000289041, FALEC, ADAMTSL4, ENSG00000203804, ENSG00000289457, MCL1, ENSA, LOC112268239, ARNT, SETDB1, MINDY1, CDC42SE1, VPS72, ZNF687, ZNF687-AS1, CGN, TUFT1, AL365436.2, AL391335.1, CELF3,
AL589765.4, AL450992.3, S100A10, S100A11, S100A5, S100A4, S100A2, S100A16, SNAPIN, INTS3, SLC27A3, GATAD2B, LOC101928059, CRTC2, SLC39A1, AL358472.4, TPM3, HAX1, IL6R, UBE2Q1, ADAR, PYGO2, ENSG00000271380, EFNA1, SLC50A1,
TRIM46, KRTCAP2, THBS3-AS1, THBS3, MTX1, CLK2, HCN3, FDPS, RUSC1, RUSC1-AS1, MSTO1, AL353807.2, GON4L, SYT11, RIT1, ARHGEF2, ARHGEF2-AS2, LAMTOR2, UBQLN4, LMNA, PAQR6, MIR9-1HG, MEF2D, NAXE, NES,
METTL25B, ISG20L2, NTRK1, LRRC71, ETV3, SNHG28, LOC124904434, TAGLN2, IGSF9, LINC01133, IGSF8, PEA15, ITLN1, F11R, TSTD1, ENSG00000270149, ENSG00000228917, DEDD, PPOX, ENSG00000290115, B4GALT3, SDHC, ENSG00000289141, FCRLB, DUSP12,
OLFML2B, C1orf226, UAP1, ENSG00000259788, FAM78B, POGK, TADA1, POU2F1, ENSG00000272205, CD247, AL359962.3, CREG1, MPC2, DCAF6, GPR161, SFT2D2, LOC101928596, ENSG00000285622, ATP1B1, VAMP4, DNM3, ZBTB37, GAS5, RC3H1, RC3H1-DT,
RABGAP1L, RABGAP1L-DT, CACYBP, LOC105371622, KIAA0040, RASAL2, RASAL2-AS1, C1orf220, ENSG00000289432, FAM20B, ABL2, SOAT1, TOR1AIP2, QSOX1, LHX4, XPR1, STX6, AL355482.2, GLUL, LAMC1, RGL1, ARPC5, NIBAN1, RNF2, SWT1,
TRMT1L, CDC73, DENND1B, NEK7, DDX59, DDX59-AS1, TMEM9, PHLDA3, NAV1, ARL8A, SYT2, ENSG00000228288, AC098934.4, KLHL12, ADIPOR1, PPFIA4, ADORA1, ENSG00000234775, LINC01353, ATP2B4, LINC00303, SOX13, AL592146.2, ETNK2, LRRN2,
TMCC2, CDK18, ELK4, NUCKS1, RAB29, AC119673.1, EIF2D, DYRK3, DYRK3-AS1, CD55, CR2, ENSG00000203709, AC092810.3, LAMB3, C1orf74, IRF6, ENSG00000289700, SERTAD4, ENSG00000203706, KCNH1, RCOR3, NEK2, NEK2-DT, PPP2R5A, LINC02608,
NENF, LOC105372906, AC092803.4, AC092803.1, BATF3, NSL1, TATDN3, SMYD2, PTPN14, RRP15, SLC30A10, BPNT1, IARS2, MARK1, C1orf115, MTARC2, MTARC1, ENSG00000286231, HLX, HLX-AS1, ENSG00000289142, AIDA, TLR5, LOC124904522, SEPTIN7P13,
ENSG00000291068, DEGS1, LOC101927143, CNIH3, CNIH3-AS2, LBR, ENAH, ENSG00000289602, PYCR2, ENSG00000255835, SDE2, ENSG00000289341, STUM, LOC124904530, PSEN2, ENSG00000288674, CDC42BPA, LOC105373289, WNT9A, MRPL55, GJC2, IBA57, OBSCN-AS1, LOC124904535, H2AC25,
H2BC26, RNA5SP18, RHOU, RAB4A, RAB4A-AS1, CCSAP, URB2, TAF5L, ENSG00000224407, PGBD5, LOC124904544, CAPN9, C1orf198, ENSG00000223393, DISC1, SIPA1L2, MAP3K21, SLC35F3, LOC124904553, B3GALNT2, GNG4, ENSG00000229291, RNU5F-8P, RGS7, LOC124904601,
AL359764.2, MAP1LC3C, PLD5, CEP170, AKT3, ZBTB18, ENSG00000289055, ADSS2, COX20, BX323046.2, DRC8, ENSG00000272195, AHCTF1, TRIM58, MIR5699, LARP4B, LARP4B-DT, GTPBP4, AL359878.1, WDR37, IDI1, PFKP, PITRM1, LOC105376380, TASOR2,
GDI2, AL596094.1, FBH1, ANKRD16, PFKFB3, PFKFB3-AS1, SFMBT2, TAF3, CELF2, ECHDC3, UPF2, DHTKD1, SEC61A2, RNU6ATAC39P, CCDC3, OPTN, ENSG00000289266, PHYH, SEPHS1, ENSG00000289585, BEND7, SUV39H2, ENSG00000272853, MEIG1, NMT2,
MINDY3, PTER, RSU1, LOC105376435, TRDMT1, VIM, HACD1, STAM, STAM-DT, NSUN6, PLXDC2, LOC124902388, NEBL, ENSG00000231920, LINC02643, MIR1915HG, MIR1915, SKIDA1, MLLT10, DNAJC1, AL158211.3, PIP4K2A, MSRB2, ENSG00000286924, PTF1A,
OTUD1, AL512603.2, AL356113.1, ENSG00000279029, ARHGAP21, MYO3A, ABI1, MASTL, YME1L1, ACBD5, MPP7, ENSG00000282996, WAC, ENSG00000254635, RNU6-1067P, ENSG00000232624, SVIL-AS1, LOC105376473, RNU6-908P, SVIL, MAP3K8, ENSG00000289874, ZNF438, AL359546.1, ZEB1-AS1,
LOC124906892, ENSG00000289412, KIF5B, NRP1, CCNY, ENSG00000271335, MIR4683, ENSG00000287528, ZNF25, ZNF25-DT, ZNF33A, ZNF33B, LOC105378268, RET, RASGEF1A, HNRNPF, ZNF239, RASSF4, TMEM72-AS1, AL353801.3, DEPP1, CEP164P1, ALOX5, WASHC2C, ENSG00000290460,
NCOA4, ZNF488, AC245041.2, MAPK8, ARHGAP22, CHAT, C10orf53, OGDHL, WASHC2A, WASHC2EP, SGMS1, ENSG00000226200, DKK1, PRKG1-AS1, IPMK, UBE2D1, CCDC6, RHOBTB1, LOC107984236, CABCOCO1, RTKN2, NRBF2, JMJD1C, JMJD1C-AS1, REEP3,
AC022387.2, CTNNA3, SIRT1, HERC4, HNRNPH3, RUFY2, SLC25A16, STOX1, VPS26A, HK1, TACR2, TSPAN15, FAM241B, COL13A1, ENSG00000224222, AIFM2, TYSND1, SAR1A, PPA1, EIF4EBP2, PALD1, SGPL1, ENSG00000289738, PCBD1, LINC02622,
UNC5B-AS1, ASCC1, ANAPC16, DNAJB12, MICU1, DNAJC9, DNAJC9-AS1, AL512656.1, ANXA7, PPP3CB, PPP3CB-AS1, ENSG00000237139, USP54, POFUT4, ENSG00000279689, NDST2, ENSG00000272916, KAT6B, VDAC2, COMTD1, ENSG00000272692, AC010997.5, ENSG00000279814, ENSG00000225652, ZCCHC24,
TMEM254, ENSG00000230091, ANXA11, TSPAN14, CDHR1, AL844892.2, BMPR1A, AC067750.1, SNCG, ENSG00000271880, ENSG00000272734, AL136982.7, FAM25A, SHLD2, GLUD1, NUTM2A-AS1, LINC00863, PCGF5, IDE, KIF11, CEP55, NOC3L, TBC1D12, CCNJ, ENTPD1-AS1,
ZNF518A, AC021037.1, PIK3AP1, LCOR, FRAT2, ENSG00000225850, RRP12, AL355490.2, MMS19, UBTD1, AVPI1, MARVELD1, CRTAC1, SLC25A28, ENSG00000260475, COX15, CUTC, ENSG00000285932, PAX2, SEMA4G, SFXN3, KAZALD1, KAZALD1-DT, BTRC, KCNIP2,
ARMH3, HPS6, PPRC1, NOLC1, PITX3, NFKB2, CUEDC2, ACTR1A, ARL3, SFXN2, NT5C2, INA, CALHM2, CALHM3, SH3PXD2A, SFR1, GSTO1, ADD3-AS1, MXI1, LOC105378482, RBM20, SHOC2, BBIP1, TCF7L2, CASP7,
NHLRC2, DCLRE1A, ABLIM1, SHTN1, AC023283.1, MIR3663HG, MIR3663, EMX2, RAB11FIP2, CASC2, CACUL1, NANOS1, LINC03036, PRDX3, RGS10, BAG3, INPP5F, ATE1, ENSG00000226864, AC063960.1, TACC2, PLEKHA1, HMX3, CHST15, OAT,
CTBP2, C10orf143, GLRX3, PPP2R2D, BNIP3, ENSG00000235010, DPYSL4, STK32C, LRRC27, AL451069.2, INPP5A, ADGRA1, TUBGCP2, ZNF511, ZNF511-PRAP1, PRAP1, ECHS1, PAOX, ENSG00000254536, MTG1, CYP2E1, BET1L, RIC8A, PKP3, SIGIRR,
ANO9, RNH1, RASSF7, LMNTD2, CDHR5, EPS8L2, CEND1, PIDD1, PNPLA2, AP006621.1, CD151, TSPAN4, LINC02688, ENSG00000285985, DUSP8, KRTAP5-AS1, CTSD, ENSG00000230080, IGF2, INS, CD81, CD81-AS1, KCNQ1, COX6CP18, SLC67A1,
SLC67A1-AS, PHLDA2, CARS1, AC108448.3, OSBPL5, MRGPRE, FAM86GP, STIM1, STIM1-AS1, AC090587.2, MIR4687, RRM1, TRIM21, ENSG00000291144, FHIP1B, CNGA4, CAVIN3, LOC101927825, SMPD1, TRIM3, TAF10, TPP1, AC091564.6, SYT9, PPFIBP2,
SYT9-AS1, TUB, TRIM66, RPL27A, MIR5691, AC079296.2, DENND5A, ZNF143, ZNF143-AS1, WEE1, ENSG00000289518, SWAP70, SBF2, RNF141, IRAG1-AS1, CTR9, MICAL2, TEAD1, RASSF10, ENSG00000254670, BTBD10, AC021269.3, PTH, FAR1, ENSG00000290957,
NUCB2, NCR3LG1, AC124798.2, KCNJ11, ABCC8, ENSG00000287898, KCNC1, SERGEF, HPS5, GTF2H1, LDHA, UEVLD, TMEM86A, ZDHHC13, NAV2, ENSG00000270607, HTATIP2, FANCF, BDNF, KIF18A, METTL15, ENSG00000281880, ENSG00000285283, RCN1, WT1-AS,
WT1, ENSG00000273677, ENSG00000278822, EIF3M, DEPDC7, TCP11L1, HIPK3, C11orf91, CD59, FBXO3, LINC02722, ABTB2, CAT, PDHX, APIP, CD44, CD44-DT, SLC1A2, SLC1A2-AS2, PAMR1, RAG1, TRAF6, ENSG00000280331, API5, TTC17,
AC087276.2, HSD17B12, ACCS, EXT2, CD82, CHST1, LINC02716, SLC35C1, CRY2, PEX16, LARGE2, AC116021.1, ENSG00000289990, MDK, CHRM4, ZNF408, ARHGAP1, PACSIN3, DDB2, SLC39A13, SLC39A13-AS1, PSMC3, CELF1, NUP160, APLNR,
CNOT12, AP000781.1, RTN4RL2, SLC43A1, MED19, TMX2, TMX2-CTNND1, SELENOH, ENSG00000254732, FAM111B, ENSG00000289635, PATL1, STX3, AP000640.1, ENSG00000279246, LRRC10B, MIR4488, LOC101927495, FADS2, FADS3, RAB3IL1, BEST1, SCGB1D2, AP001363.1, AHNAK,
AP001363.2, MTA2, ROM1, EML3, B3GAT3, INTS5, ZBTB3, TAF6L, AP001160.2, NXF1, SLC3A2, CHRM1, ENSG00000285388, PLAAT3, RTN3, ZFTA, RCOR2, COX8A, ENSG00000256100, FERMT3, VEGFB, AP001453.1, PPP1R14B, PPP1R14B-AS1, ESRRA,
PRDX5, TRMT112, CCDC88B, RPS6KA4, LINC02724, NRXN2, RASGRP2, EHD1, ATG2A, PPP2R5B, ARL2, ARL2-SNX15, SNX15, CDCA5, ZFPL1, MRPL49, FAU, CAPN1, CAPN1-AS1, CDC42EP2, LOC105369344, TIGD3, ENSG00000289231, SLC25A45, NEAT1,
ENSG00000278144, ENSG00000290057, MALAT1, LTBP3, ZNRD2, ENSG00000260233, MAP3K11, RELA, RELA-DT, KAT5, CFL1, MUS81, EFEMP2, FOSL1, DRAP1, C11orf68, PACS1, KLC2, LOC124902694, RAB1B, ENSG00000254762, AP001107.3, SLC29A2, PELI3, DPP3,
ENSG00000255517, BBS1, SPTBN2, TOP6BL, RCE1, LRFN4, PC, MIR3163, SYT12, KDM2A, SSH3, RAD9A, ENSG00000255949, TMEM134, PITPNM1, CDK2AP2, ENSG00000289343, NUDT8, FAM86C2P, UNC93B1, ALDH3B1, TCIRG1, CHKA, C11orf24, LOC105369363,
PPP6R3, TESMIN, IGHMBP2, MRPL21, TPCN2, MYEOV, LTO1, FGF19, FAM86C1P, ENSG00000291186, ANAPC15, FOLR1, CLPB, ARAP1, ATG16L2, ENSG00000285693, P2RY2, LOC124902709, ARHGEF17, RELT, FAM168A, RAB6A, AP002770.1, UCP2, AP003717.4,
C2CD3, PPME1, PGM2L1, AP001085.1, MIR548AL, LIPT2, LIPT2-AS1, ENSG00000255136, TPBGL, ARRB1, GDPD5, MAP6, DGAT2, DGAT2-DT, UVRAG, ENSG00000255507, THAP12, GVQW3, ACER3, PAK1, AQP11, RSF1, AAMDC, USP35, KCTD21,
PRCP, RAB30, RAB30-DT, PCF11, CCDC90B, ENSG00000255234, DLG2, TMEM126B, CREBZF, PICALM, ENSG00000254699, FZD4, FZD4-DT, CTSC, LOC101929174, SLC36A4, PANX1, FUT4, ENDOD1, ENSG00000245552, SESN3, FAM76B, CEP57, MTMR2, CCDC82,
JRKL, ENSG00000270868, ELMOD1, SLC35F2, RAB39A, CUL5, AP003307.1, ACAT1, AP002433.1, POGLUT3, EXPH5, RDX, FDX1, ARHGAP20, SIK2, CFAP68, FDXACB1, ENSG00000258529, DIXDC1, DLAT, PTS, LINC02762, NCAM1, DRD2, HTR3A,
AP003174.1, BUD13, BUD13-DT, PAFAH1B2, ENSG00000254678, SIDT2, CEP164, AP000892.1, FXYD6, FXYD6-FXYD2, IL10RA, MPZL2, ENSG00000280032, KMT2A, TMEM25, TTC36-AS1, ENSG00000255239, CENATAC, ENSG00000255121, HYOU1, ABCG4, CBL, MCAM, USP2-AS1, USP2,
AP001360.1, ARHGEF12, JHY, HSPA8, AP000926.2, GRAMD1B, SCN3B, ZNF202, ENSG00000290080, SPA17, SIAE, MSANTD2, MSANTD2-AS1, ROBO3, HYLS1, RPUSD4, SIRAL1, FOXRED1, SRPRA, DCPS, TIRAP-AS1, ST3GAL4, GSEC, ETS1, APLP2,
LINC02731, AP000911.1, JAM3, VPS26B, NCAPD3, GLB1L3, ENSG00000289399, KDM5A, CCDC77, RAD52, ERC1, AC004803.1, DCP1B, AC005342.1, ENSG00000256902, FKBP4, ENSG00000256030, ITFG2-AS1, TULP3, TEAD4, AC005865.2, ENSG00000291189, PRMT8, THCAT155, DYRK4,
KCNA6, NTF3, CD9, PLEKHG6, SCNN1A, VAMP1, GAPDH, LPAR5, ING4, AC125494.1, ZNF384, ENSG00000289303, MLF2, PTMS, LRRC23, ENSG00000111671, RPL13P5, ENO2, MIR200CHG, LPCAT3, PEX5, AC018653.1, LOC100419928, FOXJ2, FAM86FP,
AC092745.5, LOC105369728, ENSG00000291107, GABARAPL1, STYK1, LRP6, BORCS5, LOH12CR2, DUSP16, CREBL2, CDKN1B, APOLD1, GPRC5A, HEBP1, HTR7P1, AC023790.2, EMP1, DERA, PYROXD1, RECQL, GOLT1B, C2CD5, ENSG00000250166, KRAS, AC087239.1,
ENSG00000289928, RASSF8, RASSF8-AS1, INTS13, FGFR1OP2, STK38L, PPFIBP1, CCDC91, AC022364.1, FAR2, CAPRIN2, LINC00941, AC010198.1, DDX11, DDX11-AS1, ENSG00000291250, SINHCAF, FLJ13224, ETFBKMT, RESF1, ENSG00000255760, BICD1, BICD1-AS1, FGD4, DNM1L,
PKP2, RNA5SP357, CPNE8, ENSG00000257718, KIF21A, LRRK2, LINC01779, GXYLT1, NELL2, DBX2, ENSG00000257319, ENSG00000273015, ENSG00000289229, SCAF11, ENSG00000289046, SLC38A1, SLC38A4-AS1, AMIGO2, PCED1B, RPAP3, ENSG00000257433, RAPGEF3, SLC48A1, ZNF641, AC090115.1,
ADCY6, CACNB3, PRKAG1, KMT2D, ENSG00000258017, TUBA1B, C1QL4, DNAJC22, SPATS2, KCNH3, AC020612.4, MCRS1, AQP6, RACGAP1, ASIC1, SMARCD1, CERS5, MIR1293, ATF1, RNU6-87P, CSRNP2, DAZAP2, SMAGP, ACVR1B, NR4A1,
ATG101, EIF4B, SPRYD3, IGFBP6, RARG, SLC61A1, ESPL1, MYG1, MYG1-AS1, AAAS, PCBP2, MAP3K12, TARBP2, AC023509.3, ATF7, ATF7-NPFF, CALCOCO1, HOXC13, ENSG00000275589, HOXC9, LINC02381, AC023794.6, ENSG00000289854, PPP1R1A, TMT1B,
ITGA7, BLOC1S1, ENSG00000258311, CD63, CD63-AS1, ERBB3, PA2G4, RPL41, MYL6B, ANKRD52, CS, ENSG00000257303, ENSG00000144785, CNPY2, STAT2, SPRYD4, BAZ2A, PTGES3, LRP1, NXPH4, ARHGAP9, MARS1, DDIT3, MBD6, DCTN2,
KIF5A, PIP4K2C, DTX3, ARHGEF25, B4GALNT1, AGAP2-AS1, CDK4, MARCHF9, CYP27B1, METTL1, EEF1AKMT3, ENSG00000257921, USP15, MIR6125, MIRLET7IHG, AC048341.2, MIRLET7I, LINC01465, DPY19L2, RXYLT1, SRGAP1, TBK1, AC135279.4, RASSF3, RASSF3-AS1,
TBC1D30, GNS, ENSG00000288591, AC026124.2, MSRB3, LINC02454, HELB, CAND1, MDM2, ENSG00000256664, CPM, FRS2, RAB3IP, RAB3IP-DT, KCNMB4, ZFC3H1, THAP2, FAABTP, TBC1D15, PHLDA1, ENSG00000257839, OSBPL8, ENSG00000257526, ZDHHC17, CSRP2,
AC124784.1, PPP1R12A, PPP1R12A-AS1, METTL25, CCDC59, SLC6A15, ENSG00000139323, ATP2B1, ATP2B1-AS1, ENSG00000245904, UBE2N, SOCS2, SOCS2-AS1, TMCC3, VEZT, FGD6, USP44, AMDHD1, CCDC38, RNU4-41P, LINC02453, APAF1, IKBIP, ANKS1B, AC078916.1,
BLTP3B, RN7SL176P, GAS2L3, CHPT1, GNPTAB, DRAM1, WASHC3, NT5DC3, ENSG00000257327, HCFC2, GLT8D2, TXNRD1, CHST11, SLC41A2, ALDH1L2, C12orf75, NUAK1, TCP11L2, TMEM263, TMEM263-DT, PRDM4, ENSG00000258072, ISCU, CORO1C, UNG,
KCTD10, UBE3B, MVK, MMAB, FAM222A, ATP2A2, ENSG00000289311, ANAPC7, TCTN1, ENSG00000279925, PHETA1, LINC02356, SH2B3, ATXN2, ATXN2-AS, ALDH2, MAPKAPK5, MAPKAPK5-AS1, ERP29, TMEM116, HECTD4, PTPN11, OAS3, RASAL1, CFAP73,
DDX54, RITA1, SLC8B1, PLBD2, SDSL, MAP1LC3B2, SPRING1, RNFT2, ENSG00000290033, FBXW8, TESC, ENSG00000258285, VSIG10, PEBP1, TAOK3, LOC105370024, PRKAB1, BICDL1, RAB35, RAB35-AS1, GCN1, AC004263.1, DYNLL1, NRAV, COQ5,
CABP1, MLEC, ACADS, SPPL3, ENSG00000286493, ENSG00000279001, P2RX7, P2RX4, RNF34, MIR7107, KDM2B, ORAI1, ENSG00000286586, TMEM120B, AC084018.1, PSMD9, ENSG00000256950, AC069503.4, MLXIP, B3GNT4, RSRC2, KNTC1, DENR, OGFOD2, ABCB9,
ENSG00000256028, MTRFR, RILPL2, NCOR2, AACS, SLC15A4, STX2, RAN, ENSG00000279455, ENSG00000279283, PUS1, EP400, EP400P1, AC138466.1, LINC02361, FBRSL1, PXMP2, POLE, ENSG00000256632, PGAM5, ANKLE2, GOLGA3, CHFR, ENSG00000236617, ZNF140,
ZNF891, ZNF10, ENSG00000256825, ZNF268, MPHOSPH8, ZMYM5, AL355001.2, GJA3, IFT88, LOC105370103, LATS2, SKA3, MRPL57, MIPEPP3, LOC101928764, ZDHHC20, MICU2, LOC124903134, TNFRSF19, MIPEP, PCOTH, SPATA13, PARP4, LOC105370295, CPAP,
ATP8A2, RNF6, AL138966.2, CDK8, MTIF3, ENSG00000289827, LNX2, ENSG00000186184, GSX1, FLT1, ENSG00000279393, POMP, ENSG00000289569, KATNAL1, ENSG00000225039, UBE2L5, USPL1, HMGB1, HSPH1, FRY, AL138708.1, BRCA2, ZAR1L, NBEA, DCLK1,
CCNA1, ENSG00000215486, SMAD9, SUPT20H, PROSER1, NHLRC3, COG6, MRPS31, SLC25A15, RGCC, DGKH, CCDC122, LACC1, ENSG00000277831, GTF2F2, TPT1, ENSG00000170919, ZC3H13, CPB2-AS1, LCP1, LRRC63, RUBCNL, SUCLA2, SUCLA2-AS1, RB1,
RB1-DT, RCBTB2, AL157813.1, ENSG00000287599, ENSG00000289900, CAB39L, SETDB2, SPRYD7, RNASEH2B, ENSG00000233672, WDFY2, DHRS12, ENSG00000231856, ATP7B, ALG11, NEK3, MRPS31P5, THSD1, ENSG00000250299, ENSG00000273784, SUGT1, SUGT1-DT, PCDH9, BORA, MZT1,
KLF5, KLF12, COMMD6, KCTD12, AC000403.1, FBXL3, MYCBP2-AS1, MYCBP2, LOC127898562, MIR17HG, GPR180, ABCC4, DNAJC3, DNAJC3-DT, RAP2A, AL442067.3, TM9SF2, ENSG00000280734, CLYBL, PCCA, ENSG00000274605, TMTC4, ENSG00000289594, FGF14, ERCC5,
EFNB2, ARGLU1, ENSG00000272274, IRS2, RAB20, CARS2, ING1, ANKRD10, AL442128.2, ARHGEF7, SOX1-OT, TUBGCP3, AL139384.2, ATP11A-AS1, MCF2L, ADPRHL1, ENSG00000233613, DCUN1D2, SLC9D1, TFDP1, TMEM255B, GAS6, GAS6-DT, RASA3, CDC16,
UPF3A, CHAMP1, PARP2, AL355075.4, RPPH1, ANG, RNASE4, ENSG00000259171, NDRG2, SUPT16H, LOC107984643, CHD8, TRAJ57, TRAJ56, DAD1, ABHD4, AC243965.2, Y_RNA, LRP10, HAUS4, MIR4707, AJUBA, ENSG00000258457, ENSG00000259132, ACIN1,
C14orf119, HOMEZ, BCL2L2, BCL2L2-PABPN1, ZFHX2, DHRS4, DHRS4-AS1, DHRS4L1, CARMIL3, NRL, PCK2, DCAF11, PSME1, IRF9, IPO4, AL136295.17, CHMP4A, ENSG00000254692, MDP1, ENSG00000260669, TINF2, ENSG00000289979, RABGGTA, AL096870.6, AL096870.8,
DHRS1, NOP9, LTB4R, NFATC4, SDR39U1, ENSG00000258744, G2E3, SCFD1, AP4S1, STRN3, HECTD1, HEATR5A, HEATR5A-DT, DTD2, ENSG00000203546, ENSG00000258474, RNU6-7, AL161665.2, EGLN3, RPL23AP8, BAZ1A, BAZ1A-AS1, SRP54, ENSG00000258704, ENSG00000151327,
PPP2R3C, PRORP, ENSG00000258790, NFKBIA, INSM2, RALGAPA1, BRMS1L, AL162311.3, MBIP, AL132857.1, NKX2-8, PAX9, SEC23A, SEC23A-AS1, FBXO33, LOC105370460, DORIP1, ENSG00000258633, DNAAF2, RN7SL2, AL627171.1, ENSG00000282885, ARF6, ENSG00000214900, VCPKMT,
SOS2, L2HGDH, DMAC2L, CDKL1, AL359397.1, MAP4K5, ATL1, PYGL, TRIM9, ERO1A, STYX, GMFB, GCH1, SOCS4, WDHD1, LGALS3, NAA30, ACTR10, TIMM9, KIAA0586, JKAMP, L3HYPDH, PCNX4, PCNX4-DT, DHRS7,
PPM1A, PRKCH, HIF1A, ENSG00000258777, KCNH5, PPP2R5E, ENSG00000261242, ESR2, AL161756.1, MTHFD1, ENSG00000234911, HSPA2-AS1, PLEKHG3, ENSG00000289290, SPTB, ENSG00000288779, GPX2, FNTB, MAX, GPHN, PLEKHH1, ARG2, ACTN1, ACTN1-DT, DCAF5,
EXD2, GALNT16, AL359317.1, SRSF5, DCAF4, ZFYVE1, PSEN1, PAPLN, RIOX1, ZNF410, COQ6, FAM161B, BBOF1, ENTPD5, ALDH6A1, LIN52, NPC2, ISCA2, DLST, ACYP1, ZC2HC1C, TMED10, AL691403.2, ENSG00000259687, FLVCR2-AS1,
GPATCH2L, AC016526.4, LRRC74A, IRF2BPL, AC007686.3, CIPC, ENSG00000259164, TMEM63C, AHSA1, VIPAS39, STON2, ENSG00000275198, CALM1, LINC02321, DGLUCY, PPP4R3A, TC2N, FBLN5, ATXN3, SLC24A4, GOLGA5, ENSG00000258595, LYSET, MOAP1, ENSG00000259066,
PRIMA1, CCDC197, OTUB2, IFI27, CLMN, LINC02292, AK7, CCNK, SETD3, CYP46A1, DEGS2, ENSG00000258504, AL157871.6, WARS1, WDR25, BEGAIN, MIR770, AL355836.2, PPP2R5C, ENSG00000289049, DYNC1H1, HSP90AA1, WDR20, CINP, TECPR2,
ANKRD9, MIR4309, ENSG00000289862, CDC42BPB, ENSG00000289207, EXOC3L4, TNFAIP2, ENSG00000259717, ENSG00000289917, BAG5, COA8, ENSG00000256500, KLC1, AL049840.4, ZFYVE21, XRCC3, ATP5MJ, KIF26A, ENSG00000258748, ENSG00000289840, MIR4710, INF2, SIVA1, AL583722.2, ZBTB42,
ENSG00000279140, CLBA1, BRF1, PACS2, ENSG00000279495, TEX22, MTA1, CRIP2, NIPA1, NIPA2, CYFIP1, LCIIAR, TJP1, AC022613.2, LINC02352, FMN1, KATNBL1, SLC12A6, LPCAT4, AQR, GPR176, GPR176-DT, EIF2AK4, ENSG00000137843, CCDC9B,
KNSTRN, AC013356.2, KNL1, RAD51, RAD51-AS1, RMDN3, GCHFR, C15orf62, DNAJC17, ZFYVE19, RHOV, ENSG00000274798, VPS18, ENSG00000251161, DLL4, INO80, ITPKA, LTK, LOC105370791, MGA, MAPKBP1, JMJD7-PLA2G4B, JMJD7, AC020659.2, TMEM87A,
GANC, STARD9, CDAN1, TTBK2, CCNDBP1, AC068724.1, LOC124903478, TP53BP1, MAP1A, RNU6-554P, SERF2, WDR76, FRMD5, GOLM2, ENSG00000289277, TRIM69, SHF, AC051619.8, SLC28A2-AS1, AC051619.11, SQOR, SEMA6D, DUT, DUT-AS1, SECISBP2L,
DTWD1, FAM227B, USP8, SPPL2A, GLDN, DMXL2, SCG3, MAPK6, MAPK6-DT, GNB5, ENSG00000259577, ARPP19, RAB27A, AC018926.2, CCPG1, PIERCE2, PRTG, LINC03065, TCF12, ENSG00000285253, TCF12-DT, ADAM10, ENSG00000286897, MINDY2, MINDY2-DT,
FAM81A, GTF2A2, BNIP2, ANXA2, ICE2, RORA-AS1, RORA, AC009560.1, ENSG00000291297, TLN2, TPM1, ENSG00000259498, LACTB, RPS27L, RAB8B, USP3, SNX22, PPIB, CSNK1G1, TRIP4, PIF1, PLEKHO2, ENSG00000249240, AC013553.4, CLPX,
PARP16, IGDCC3, IGDCC4, RAB11A, TIPIN, ENSG00000259347, AAGAB, IQCH, PIAS1, CLN6, ENSG00000260007, FEM1B, ENSG00000260657, CORO2B, PAQR5, PAQR5-DT, MYO9A, SENP8, PKM, CELF6, ENSG00000273025, ADPGK, ADPGK-AS1, CD276, LOXL1,
STOML1, STRA6, CCDC33, AC100835.1, CSK, ULK3, RPP25, AC113208.5, NEIL1, ENSG00000275645, MAN2C1, ENSG00000260274, SIN3A, SNUPN, ENSG00000260235, AC105020.1, ENSG00000246877, LOC101929408, AC019294.3, MIR4313, UBE2Q2, SCAPER, RCN2, LINGO1, LINGO1-AS2,
LINGO1-AS3, CIB2, IREB2, CHRNA5, CHRNB4, ENSG00000261303, MORF4L1, MINAR1, MTHFS, AC015871.7, ST20-MTHFS, ENSG00000288604, ZFAND6, TLNRD1, LOC128071545, EFL1, SAXO2, RPS17, ENSG00000278013, ENSG00000284803, CPEB1, CPEB1-AS1, AP3B2, HDGFL3, UBE2Q2P1,
LINC00933, ZSCAN2, ENSG00000176700, ENSG00000291159, AC115102.1, SEC11A, PDE8A, AKAP13, MIR7706, AEN, ISG20, ABHD2, AC013565.3, POLG, POLG-DT, LOC105371031, WDR93, PEX11A, AP3S2, SEMA4B, GDPGP1, CIB1, ENSG00000284626, TTLL13, ENSG00000261147,
NGRN, ENSG00000275674, ENSG00000214433, ZNF774, IQGAP1, CRTC3, UNC45A, HDDC3, RCCD1, ENSG00000258384, PRC1, SV2B, AC127520.1, ST8SIA2, FAM174B, AC106028.2, AC106028.4, RGMA, ENSG00000288991, LETR1, NR2F2-AS1, LUNAR1, ENSG00000259341, MEF2A, LYSMD4,
CHSY1, SELENOS, SNRPA1, SNRPA1-DT, RHBDF1, MPG, HBA1, ENSG00000290010, HBQ1, FAM234A, ENSG00000286901, AXIN1, MRPL28, PGAP6, RAB11FIP3, CAPN15, ENSG00000277142, MIR5587, PIGQ, NHLRC4, ENSG00000282907, RAB40C, WFIKKN1, METTL26, FBXL16,
ENSG00000279255, ANTKMT, CIAO3, MSLN, LMF1, SOX8, CEROX1, AC009041.1, SSTR5, SSTR5-AS1, TPSP2, BAIAP3, UNKL, UNKL-AS1, UQCC4, JPT2, MAPK8IP3, HAGH, FAHD1, MSRB1, SNORA64, ENSG00000255513, GFER, SYNGR3, AC005606.2,
PKD1, MIR3180-5, E4F1, DNASE1L2, AC009065.1, ECI1, ABCA3, ABCA17P, CCNF, TEDC2-AS1, ATP6V0C, ENSG00000259784, CEMP1, MIR3178, ENSG00000215154, LOC652276, KCTD5, ENSG00000279901, PRSS27, FLYWCH2, ENSG00000289222, FLYWCH1, KREMEN2, PAQR4, GREP1,
AC004233.1, AC004233.2, CLDN9, TNFRSF12A, CLDN6, LOC124900372, RNU1-125P, ZNF205, LINC00921, ENSG00000290183, IFT38, LINC01569, ENSG00000288935, GLIS2, ENSG00000280063, CORO7-PAM16, CORO7, HMOX2, NMRAL1, CDIP1, UBALD1, DNAAF8, ANKS3, ZNF500, ROGDI,
ENSG00000285952, UBN1, PPL, EEF2KMT, AC026458.2, METTL22, CARHSP1, CARHSP1-DT, HAPSTR1, RPL21P119, AC027277.2, NUBP1, ENSG00000289073, SOCS1, RMI2, LOC105371083, LITAF, TXNDC11, ZC3H7A, AC010654.1, GSPT1, CPPED1, MIR193BHG, BFAR, RRN3,
ENSG00000260735, PKD1P6, AC126763.1, MIR3180-4, NDE1, SMG1, ENSG00000260352, COQ7, COQ7-DT, SYT17, TMC5-AS1, VPS35L, KNOP1, IQCK, REXO5, ERI2, LDAF1, DNAH3, CRYM, ABCA15P, ENSG00000291073, ENSG00000258186, METTL9, RRN3P1, UQCRC2,
AC092119.2, POLR3E, SMG1P1, RRN3P3, ENSG00000291060, USP31, SCNN1B, CCNYL7, UBFD1, EARS2, PLK1, CHP2, LINC02175, LCMT1, LCMT1-AS1, IL4R, AC106739.1, XPO6, CLN3, ENSG00000261832, ATXN2L, AC145285.3, AC133550.2, ATP2A1, ATP2A1-AS1,
RABEP2, NFATC2IP, ENSG00000198106, ENSG00000289029, ENSG00000205534, ENSG00000279583, MAZ, AC009133.4, SEZ6L2, ASPHD1, TMEM219, HIRIP3, INO80E, DOC2A, LOC112694756, ALDOA, AC093512.1, MAPK3, CORO1A, ENSG00000261416, SMG1P5, ZNF48, ZNF771, DCTPP1, RNU7-61P
